GO term: BH3 domain binding
Species: Sus scrofa
Database: Gene Ontology annotations
Description: Binding to a BH3 protein domain, present in Bcl-2 family members. The BH3 domain is a potent death domain and has an important role in protein-protein interactions and in cell death.
Identifier: GO:0051434
Parent terms: is a BH domain binding; is a death domain binding
Aspect: molecular function
Evidence codes: IEA electronic annotation

Genes annotated directly (3):
- BAX (BCL2 associated X, apoptosis regulator): enables, IEA
- KDSR (3-ketodihydrosphingosine reductase): enables, IEA
- RACK1 (receptor for activated C kinase 1): enables, IEA
